ODF2
Homo sapiens, Harmonizome dataset Pathway Commons Protein-Protein Interactions

outer dense fiber of sperm tails 2. The outer dense fibers are cytoskeletal structures that surround the axoneme in the middle piece and principal piece of the sperm tail. The fibers function in maintaining the elastic structure and recoil of the sperm tail as well as in protecting the tail from shear forces during epididymal transport and ejaculation. Defects in the outer dense fibers lead to abnormal sperm morphology and infertility. This gene encodes one of the major outer dense fiber proteins. Alternative splicing results in multiple transcript variants. The longer transcripts, also known as 'Cenexins', encode proteins with a C-terminal extension that are differentially targeted to somatic centrioles and thought to be crucial for the formation of microtubule organizing centers. [provided by RefSeq, Oct 2010] (NCBI Entrez Gene Database, 4957)

Link: http://www.ncbi.nlm.nih.gov/gene/4957
Set type: interacting protein
Association: protein-protein associations from low-throughput or high-throughput protein-protein interaction data
Measurement: association by data aggregation

Genes (18):
LRRK1, UBC, SP1, CDK1, BRCA1, ZDHHC17, TAF1, SVIL, AURKA, ELAVL1, MARK4, FBXO25, CDK11A, CDK11B, AJUBA, ODF1, PLK1, APP
